# Polycythemia

Organism: Homo sapiens
Source: Harmonizome dataset DISEASES Text-mining Gene-Disease Association Evidence Scores 2025
Set type: disease
Association: gene-disease associations from automated text-mining of biomedical literature
Measurement: association by text-mining

Abnormally high mass or concentration of red blood cells in the blood, either due to an increase in erythropoiesis or a decrease in plasma volume. (Experimental Factor Ontology, EFO_0005804)

Genes (346):
EPO, EPAS1, EPOR, EGLN1, JAK2, EIF5B, BPGM, EGLN2, HIF1A, VHL, EGLN3, SLC30A10, HIF3A, HAMP, NPTN, ACO1, ARNT, TFRC, STAT5A, STAT5B, ELOC, SLC39A14, HBB, IREB2, THPO,
SLC11A2, SH2B3, F2, MPL, ELOB, EDN1, ABL1, ALB, CALR, IL3, GATA1, INS, CYBRD1, TMEM127, CD177, IL6, VHLL, CRP, F3, SDHD, REN, CUL2, P4HA2, JAK1, SDHB,
SLC39A8, SERPINC1, ACE, P4HA1, CD34, CSF3R, HBA2, SLC40A1, SDHAF2, ASXL1, HFE, HJV, SLC2A1, TET2, HBA1, BCR, TMPRSS6, JAK3, KIT, CSH1, IL1B, TFR2, STAT3, ALAS2, CSH2,
GPT, SHBG, HIF1AN, AKT1, EMB, TNF, NF1, AGT, NOS3, ACVRL1, MTOR, SDHA, CYB5R5, KITLG, CSF2, KLK3, FBXL5, TYK2, GYPA, VWF, TP53, CYB5R4, IGF1, CYB5R3, IFNA1,
FH, PIEZO1, CYB5R2, RET, CYB5R1, SDHC, PRL, NFE2, SRSF2, MYOM2, PLAT, TGM6, PIK3CD, G6PD, PIK3CG, PIK3CB, PNMT, POMC, CYGB, CSDE1, TGFB1, PIK3CA, BMPR2, MDH2, RBX1,
H6PD, CP, SPI1, PKM, SLC30A2, IFNA2, SENP1, SERPINE1, ARNT2, SLC30A1, CD4, PTPRC, LRRC63, MATK, LEP, CD8A, HP, CSF3, IFNG, PTH, PLG, LDHA, CISH, PF4, ITGA2B,
TCHP, ERFE, ZNF205, SPN, MAX, ACO2, DNMT3A, IFNA17, IL1A, RUNX1, SLC30A9, HMOX1, STAT1, IFNA5, IFNA4, IL10, ACTB, IFNA14, IFNA10, MTHFR, IFNA6, ENG, IFNA13, H2BC5, IFNA16,
IFNA7, IFNA21, IFNA8, NPPB, SOCS3, BCL2L1, IL2, FLT3, MB, SST, GATA2, HBE1, SELP, MYC, FECH, ATP13A2, KLF1, EDNRA, CXCL8, PKLR, GPT2, IDH2, KDR, IDH1, LTF,
MAML3, SOCS1, PDE5A, BNIP3L, SLC30A4, USP33, PGK1, SRC, ZNF197, CYP19A1, PGF, ARG2, POLR2G, SLC30A3, BNIP3, ANP32D, FGR, PHOX2B, SOCS2, CHGA, HBG1, P4HTM, BMP6, GNRH1, PDK1,
PPARA, ISCU, CA9, LCK, AR, FLT1, ENO2, EP300, CXCL12, GCG, PDGFRB, HBD, SMAD4, PXDNL, NPPA, PXDN, SLC30A5, CKB, TEK, CKMT2, MAPK3, LRFN2, EZH2, CKMT1B, ARG1,
ATP2C1, CKM, SOD2, HSP90AA1, CXCR4, U2AF1, HSP90AB1, EDNRB, PDGFRA, BCL2, IGF2, MYH14, TH, MPO, EPB41, SLC25A37, KIF1B, EPB42, PPARG, DNAH8, GDF15, SLAMF1, CCL2, GAPDH, OXT,
IL11, ESR1, GLRX5, HEPH, PDC, OS9, HRAS, ITGAM, WDR86, FN1, HMOX2, PECAM1, CDH5, IL7, ADIPOQ, ACE2, SART1, BRINP3, PDGFB, IL4, IL5, MX1, LYN, ERVW-1, IKZF1,
AHSP, B3GAT1, F7, RABEP2, FGF23, FGF4, CD19, CASP3, CYP17A1, PC, SAT2, EGF, PIK3C3, LCN2, FIP1L1, CTNNB1, MMP9, GPX8, JUN, PDK3, THBD, FGF5, ANGPT2, INSR, CD47,
GDF2, FGF9, LRRC18, PF4V1, ALDOA, FGF2, KCNA5, RBM46, XDH, IL7R, GPX7, BMP4, FXN, SLC30A7, FGF20, OSM, GPX3, GHRL, TWSG1, FGF17, SLC25A11
